Organism: Mus musculus
Source: miEAA, GO Annotations indirect mature

microRNAs (1):
mmu-miR-200c-3p

microRNA set: very-low-density lipoprotein particle receptor binding (GO:0070326)
